Organism: Homo sapiens
Source: Rat Genome Database disease ontology annotations
Evidence codes: EXP inferred from experiment; IAGP association of genotype and phenotype; IDA direct assay; ISS sequence or structural similarity

Genes annotated directly (9):
- GLRA1 (glycine receptor alpha 1): EXP from CTD PMID:18175347; IAGP from ClinVar PMID:10514101; IAGP from ClinVar PMID:10817489; 18 more
- LOC126806658: IAGP from ClinVar PMID:10192393
- HSD17B4 (hydroxysteroid 17-beta dehydrogenase 4): IDA PMID:12225901
- GPHN (gephyrin): EXP from CTD; IAGP from ClinVar PMID:25741868
- TRAK1 (trafficking kinesin protein 1): ISS from MouseDO
- SLC6A5 (solute carrier family 6 member 5): EXP from CTD PMID:25480793
- GLRB (glycine receptor beta): EXP from CTD
- LAMA2 (laminin subunit alpha 2): IAGP from ClinVar PMID:24225367
- CTNNB1 (catenin beta 1): IAGP from ClinVar PMID:10192393

Disease: Stiff-Person syndrome
A movement disease that is of unknown etiology characterized by progressive rigidity.
Identifier: DOID:13366
Synonyms: congenital stiff-man syndrome; congenital stiff-person syndrome; familial startle disease; hereditary hyperekplexia; Moersch Woltmann Syndrome; SPS
Parent terms: is a hyperekplexia; is a syndrome; is a spinal cord disease; is a autoimmune disease of the nervous system; is a movement disease
